Factor: SUMO2 (small ubiquitin like modifier 2) (part 5 of 7)
Species: Homo sapiens
Database: GTRD 20.06
Method: at least one ChIP-seq meta-cluster of the factor in the promoter, -1000 to +100 bp from the transcription start site

Bound genes, continued:
EED, SWT1, TCHP, ENSG00000214265, CCDC117, ENSG00000204053, GCC2, Z82244.2, TRIM8, ZNF195, AP005131.1, COL11A2, FASTKD4, CCT7, C17orf100, MYRIP, PASK, PPP1R15A, INTU, ENSG00000231909, THEMIS, TIPIN, MT-TQ, PLXNA2, CRYBB2,
BNIP3, MEX3C, TMEM191B, VPS13D, PARD3B, LOC101060035, NCKAP5, EEF1A2, GPAT4, BNC1, KY, LEO1, MAST4, N4BP2, ENSG00000236894, PLPP4, TEX26-AS2, DAXX, GRK2, ELFN2, SIRT6, FAM227A, TTPAL, SNX19, LYPLAL1,
AC138466.1, AHCTF1, CYB5B, AC087190.2, BICDL1, CMKLR1, CRABP1, LINC01204, EIF2S3, AP001453.1, PCMT1, RPS4XP14, MPZL3, ELAC1, NUDT1, ZWILCH, PITPNM1, ENSG00000280161, KRT10-AS1, LOC112268032, AC087749.2, ITGA5, TRIQK, CECR2, MMACHC,
FBXO32, SNORD43, SLIRP, LINC01448, RNA5SP146, C22orf39, RPS6KA6, ETFDH, PSENEN, LIN37, MKRN2OS, LRRC8A, PHGDH, TSACC, BCDIN3D-AS1, CFAP418-AS1, H1-3, PARVB, AC010504.1, TAGAP-AS1, EIF4H, AL049870.3, PCSK4, ENSG00000255339, GTF3C2-AS2,
ENSG00000226659, FLOT2, LINC02610, ABCA3, AC006483.2, TENT2, RTBDN, CEP83, ENSG00000230997, ACTG2, MPV17L, CDR2, PPP2R2B, AC103808.3, RN7SL444P, AC006238.1, ENSG00000257818, ENSG00000197943, SPMAP2, LINC00304, ZNF672, WDR11, ALPK2, COPS3, NDRG3,
MIR7849, LOC124900237, SCMH1, AC242426.3, KRTAP3-1, KCNIP2-AS1, NUDCD1, ENSG00000267618, BLOC1S2, QSOX2, ADO, AL355497.2, ENSG00000282278, RAD18, PRELID1, BDNF-AS, C20orf203, ELOVL2-AS1, ZMIZ2, ENSG00000250938, YARS1, ZNF443, LIMA1, SLC25A31, PROKR1,
OR1X1P, MCMBP, SLC6A8, ATP1A1, AC027682.6, MIR4479, RGL1, PHIP, KCTD7, SYT17, PSORS1C1, ENSG00000264545, MRPL34, GADD45B, GIPC2, NUDT19, CPSF7, ZNF600, MMP28, PCID2, RAB3GAP2, DUSP19, NAPEPLD, ENSG00000283332, ENSG00000237174,
STON2, ATP8A2, CCDST, EHD1, IGFBP5, ACOT13, NOCT, IARS2, AL008729.2, RPL6, ENSG00000272853, CLIC2, MPG, GAR1, ABI2, AC006511.4, EXOSC6, NQO1-DT, CLU, MUC3A, USP18, LYRM2, RILPL1, RAB6A, SNHG12,
LOC105374629, FANCI, PLA2G6, SLC46A1, ENSG00000274605, TEAD4, NPM2, ACTG1P24, G2E3-AS1, TBC1D8, LOC100422497, AL163953.1, USP46, MAPT-IT1, CNOT1, ZMAT1, FMO4, ARL16, AC010325.2, EPHA2, BTBD1, LINC01169, RPL5, PLD1, CSDE1,
ANGPT1, DROSHA, TFAP4, RABGAP1L-DT, RPL27A, LOC105373496, AP005131.2, ENSG00000281613, ENSG00000229204, ZBTB3, KANTR, MRPS31P5, AC026320.1, SECISBP2L, ENSG00000259917, COL16A1, TICAM1, LDLRAD3, MRPS35, EIF3I, PTPN20, SNRPC, BRAP, BCL2L2, ANKRD27,
SAXO2, CUL3, TMPRSS11F, POU2F1, AGPAT5, DUSP12, HTRA4, CDC37L1, ENSG00000187534, ENSG00000254536, COX16, ATP2B4, LAT2, RAMP2, ENSG00000254197, GAB1, LINC01753, OLIG1, ODAM, ENSG00000266013, RPLP0, CFAP161, FYCO1, ENSG00000231102, CRTC1,
ZIM2, RTF1, ENSG00000276089, AC006435.1, LOC101927608, ENSG00000280444, ENSG00000237775, TFAM, ENSG00000249669, CPEB1, RAB11A, TAOK2, ENSG00000267162, ZNF529, ESCO1, COX7C, SH3GL1, MED23, AC233280.1, AL136301.1, DIP2B, AL132857.1, MGAT1, ENSG00000236953, BORCS7,
UQCRH, SRC, LOC101927269, ZNF622, CES3, AC009961.1, RASGRP3, ENSG00000242849, ENSG00000227702, ENSG00000267278, LOC124904642, SLC9A7, ENSG00000283515, CDC37, AJ003147.1, ZNF470-DT, APCDD1, EYA1, MAP3K3, ENSG00000280406, PLEKHF2, ZNF207, PSMC6, ATMIN, FSCN1,
RNU6-668P, KIF25, CCN2, RN7SL127P, PKP2, DCUN1D4, NCEH1, AC103952.1, C14orf93, PXYLP1, TRD-AS1, MT-ND3, AP001266.2, PUS3, TMPRSS4, NUDT22, ENSG00000233797, ZNF652, ENSG00000233673, SYNPO, HDX, SLC25A4, PPP1R9A, LCE1C, ENSG00000256206,
TPP2, ZNF160, PLA2G4C-AS1, KIF3A, ZFP36L2, H2AJ, PPFIA2, ENSG00000111850, FAU, DGAT2, RTN4RL2, LINC03122, PLCL2, PPIH, ENSG00000229595, FGF9, NUDT5, WDHD1, AL157882.1, RNU6-7, SDHAF4, EXT2, ZNF781, KCNJ11, AC104662.2,
AP001363.2, MIR548X2, C6orf120, AC026780.1, TADA3, ARL5A, LRRC37A15P, STK25, HAR1B, GPC3, PRKAG2, ENSG00000280233, DHX35, CTU2, IFFO2, CEP192, GYPB, PRDM11, PTGES, CACNA1G, SLC1A4, AC016773.1, CNOT2, RALB, LTC4S,
DBNDD1, BOP1, PANK4, ARFGEF1-DT, ADAMTS5, PLCXD1, FAM171A2, GLUD1, LINC00852, FSBP, RNASET2, ENSG00000274775, MDH1, MROH6, DRC7, ENSG00000258711, ENSG00000254732, SLC44A4, URB1, SNTB2, STC2, HAUS4, MED16, LINC00667, SYBU,
ENSG00000242683, SLC4A1AP, FAM161A, ARHGAP1, WIPI1, RESP18, PHLDB2, RAB24, DIP2C-AS1, ENSG00000273537, INTS2, FBLN2, MARF1, NR4A2, ENSG00000239519, EML1, LINC03015, LANCL2, SSX2IP, ENSG00000280367, TRIM23, ENSG00000276116, TBC1D25, BICD2, H2AC17,
MAEA, ENSG00000206549, NDUFC2-KCTD14, DCDC2, LOC101927822, YAF2, ENSG00000283485, EML6, KRT14, ENSG00000267360, GALNT11, ENSG00000213204, ASTN1, NIFK, CAPZB, ENSG00000258813, ATAD5, TRPC6P5, DUSP13B, AMMECR1, AURKAIP1, PLPBP, FBXO43, MROH1, THAP12,
ENSG00000276302, ENSG00000229666, SERHL, GLUD1P3, C8G, EPS15, DCK, ENSG00000215110, RECQL, AC027449.1, LRRC37A6P, MAN2C1, ARHGAP42-AS1, RN7SL181P, CEP126, PPP3CA-DT, ZNF829, CICP12, MBLAC2, ENSG00000214347, FUOM, WDR47, POLR2J3-UPK3BL2, FRAS1, ENSG00000263189,
MPC1, PEX14, PCDHGB2, NEURL1, HINT2, AP001267.4, BHLHE40-AS1, TRIB1, AP000894.4, AC092484.1, TRIM37, NPL, CRY2, PSMD14-DT, ZNF416, OSBPL5, PEPD, ENSG00000216721, AC020910.5, POFUT4, PHLDA2, CCZ1, TMEM43, SP5, RNF139,
BRD7, PBX3, TIMM13, MAP4K3, CAPN2, AL731533.1, COMTD1, H2BC16P, SNRNP200, AC064801.1, TSPAN17, RPL21, GNRHR2, LINC02731, FAM117B, ENSG00000250523, AC008567.2, LNX2, RNU6-170P, ENSG00000280303, TKTL1, UBR1, ZSCAN23, FAM220A, MORF4L1,
ENSG00000250910, GNB1L, RNMT, ISCU, KIF2C, LINC00652, MRPL28, VAV1, IFI35, BMP2, SYNE2, CEPT1, MSRB3, NFX1, ENSG00000063587, ZNF283, SAFB2, BLTP3A, LY75-CD302, TMED10, HYCC2, IPO13, LOC124902062, LCOR, RNU12,
SNORA71E, NEK4, CELF3, RNU6-826P, PSMC4, CTSB, NSUN6, ZNF680, PAX1, ZNF417, PPP2R1A, FIBP, AL138899.1, GDI2P2, ENSG00000283208, AL356017.1, CNTRL, MAP9, MSH2, CPNE3, ATP6V1E2, ZNF79, FAM149B1, TRNAU1AP, NSMCE1,
ATF7IP, ENSG00000267395, TMEM42, ZNF302, RASSF1-AS1, CXCR6, GRINA, ENSG00000173366, PCDHGA11, FAM225A, TCTN1, IL13, ENSG00000278822, LINC02763, JMJD7, DDX11L10, RNU6-42P, GUSBP2, THTPA, JCAD, AL592166.1, MAP2K2, TRIP6, PDPK1, AASS,
KCNIP3, INPP5D, ARNT2, RYR3, RAB8B, ENSG00000281126, FAM219B, NIF3L1, CNNM4, SEMA7A, CDC25A, RTL10, AC025265.2, STEAP2, ENSG00000230212, RBBP5, MIA2-AS1, POLE2, ENSG00000271849, KDM5C, NRXN2, SRSF8, SNORD95, ENSG00000158169, TFCP2,
ERICH5, PSME3, RNASEH2A, TRUB1, SRM, NFRKB, TASOR2, CEP78, FBXO38, MTMR2, LOC124900221, FAM204A, IL6R, LINC01345, TMEM170B, ENSG00000228393, TBC1D12, ENSG00000260479, POLR2M, CXADR, AC021491.1, ENSG00000283156, TRGVB, OR10H3, AC097724.1,
AC006299.1, ENSG00000244036, GUSBP5, SCAMP1-AS1, MEMO1P4, P3H4, AC011472.3, PACC1, SLC25A14, GOT1-DT, SH3TC2, TAOK3, ITGB4, ADPRHL1, ZNF761, ZBED11, AC010969.1, WDR26, CNPY3, RBM15B, MIR3928, LINC01215, FLT3LG, KAT5, PPP1R11,
WDPCP, ZNF286B, SEPTIN1, SMG1P3, AC090617.1, DDOST, CT75, ENSG00000279539, NFATC1, ENSG00000275944, CUEDC1, SENP5, ATP6V1G2-DDX39B, LOC124900476, SOD2, TASOR, ZFYVE27, LINC00964, RNA5SP442, ELF5, AC008601.1, DNASE1L1, GIPR, NAGLU, DDA1,
ENSG00000224087, ENSG00000280331, MYSM1, MIR210, SIRAL1, PSMD9, ST3GAL4, NCK1, ENSG00000277795, MAP1A, NANOS1, GPHRB, ENSG00000275839, ENSG00000215790, PHLPP2, ENSG00000254131, MPRIP, MYCNUT, TMEM184B, SULT4A1, FBLN7, ERICH1, TMEM51-AS1, TUBB4B, RNU6-1013P,
MIR4258, AC009403.2, ZSWIM6, MXD1, LOC105372165, SART3, HMCES, LRRC26, RN7SL309P, ZC3HAV1L, PELP1-DT, TMEM60, INPP5K, EEF1G, SH2D7, SARS2, MIR1-1HG, NELFA, MANEAL, ENSG00000249189, AP005432.1, ENSG00000235082, ORMDL3, ENSG00000253493, AC007731.3,
EHBP1, XIAP, RB1, MIDN, TMEM205, TLE3, PDZD9, PRPF19, TGFB1I1, ENSG00000265125, PON2, SLC12A8, CHD8, TEN1, ENSG00000233236, TLR5, USP14, RTN3, LINC02845, SYT9, DENND11, LOC124900370, HRCT1, AQP7, SLC23A2,
KMT5C, FAM193B, NUDT19P5, NPR1, ASAP2, COL12A1, EFCAB5, ABCA11P, MARCHF5, SLC25A48-AS1, RNU2-52P, AL135902.2, N4BP1, ZNF394, C19orf67, AC011731.1, ENSG00000258285, AC005332.4, ENSG00000223503, AL353771.1, CXXC4-AS1, CWC15, RTBDN-AS1, NPTX1, ENSG00000245059,
MIPEP, IL12A-AS1, FBRSL1, SMNDC1, FCER2, CTSD, ENSG00000250678, TMEM33, SLC25A45, AL645941.1, LDHA, TOB1, PPARD, CDK6-AS1, SNORD104, SERP1, WNT9A, HOXC6, AC245014.1, ANAPC13, ENSG00000256950, XPNPEP1, ENSG00000261761, PPIC, PSMD10,
NAP1L1, TUBE1, MAP1LC3B2, AKAP5, ENSG00000255819, MOB4, ANAPC2, KDM2B, TAF15, PLEKHG2, EPOR, EXOSC5, RALBP1, PCTP, ENSG00000222024, ENSG00000269038, ATP5MK, AC008622.2, STK36, ZNF852, PTK2B, PDSS2, AP001269.4, ENSG00000276784, AL392172.1,
RN7SKP175, DPY19L2P1, GSEC, ENSG00000260927, AC100801.1, AHSA2P, GLYATL1, DNAJC13, PPP1R9B, OAZ1, GOLGA2, RNU6-944P, CEP350, AC048383.1, GYPE, CNGA1, ADRM1, SMS, MYRF, ENSG00000255585, DENND2D, ENSG00000248015, PPARA, CNMD, TSLIG3C,
DMTF1-AS1, AC096745.2, LOC646548, NR2F2-AS1, TMEM168, RPS20P33, IPO9, MCRS1, FOXH1, RAB11FIP4, MCFD2, ZCCHC7, ENSG00000270024, RAPGEF1, CMTM8, ZKSCAN2, PTGER4, ENSG00000204860, ENSG00000204060, USP33, AC006116.9, ENSG00000232298, SGK1, ENSG00000273025, SNX13,
PPM1E, RBAK, AC007223.1, SPRYD3, TESPA1, MIR1302-5, TNS4, CA8, TWF2, POLR2I, TSSC4, AL139035.1, LOC105371789, RNU6-1167P, FBXO42, C2CD2, REPS2, RNU6-1336P, ENSG00000228918, TAF10, CYP4Z1, AC090409.1, ADORA1, OSGEPL1-AS1, GOLGA3,
MTAP, CCDC140, DUS2, TRAV2, PPM1J, SPX, AC013724.1, AC002428.1, CHURC1-FNTB, NSL1, ENSG00000250115, ENSG00000280265, LFNG, ENSG00000248795, SBSPON, LRRC9, FAR2P2, TMPO, ANAPC5, MIR1205, TSPAN6, SRRM2-AS1, RBM12B-DT, ZNF691, ENSG00000253120,
EBF2, USF1, SRD5A3-AS1, ENSG00000150526, NAT10, GSTK1, LINC00957, ENSG00000230091, AFDN, SMAD6, NIPAL2, FEM1AP3, LBHD1, CHMP3, MIR759, ENSG00000196826, LOC124900246, PIK3CA-DT, TMEM39A, SYT4, KLHL3, FAM8A1, F8, OTULINL, AF038458.2,
ENSG00000257155, STAT4, ENSG00000250692, AKAP11, TUBGCP5, TECPR1, EIF4E3, LINC00868, PYGO2, PRCD, ENSG00000272865, SLC36A1, AC069213.1, PHF1, SDF2L1, SERINC5, AC233992.1, ENSG00000277142, ZNF569, RNU6-1154P, DNAJB11, LTK, RINT1, C1QL4, URB2,
GSTO2, LINC03100, PSMA8, LOC100996660, AC233992.3, PRIM1, GFER, TINAGL1, UBR2, ENSG00000262633, ACADVL, ENSG00000259441, HDLBP, AC026391.1, KEAP1, PKHD1L1, ENSG00000214999, ENSG00000260519, ZNF749, ZNF668, ENSG00000271500, CETN1, TOB2, HSPA14, ENSG00000256044,
FAAP20, AL121944.1, TEPSIN, DNM2, SLC49A3, ENSG00000261202, SLC35C1, ENSG00000251151, KRAS, SNRNP27, ERP29, SNORD116-5, ENTPD1-AS1, EPB41L1, ENSG00000221990, ENSG00000245694, AC005908.2, MIR4755, FAM107B, NECTIN3, MRPL48, ENSG00000227492, VDAC2, GALNT12, FKBP1A,
ENSG00000269546, IQCK, PDHB, ENSG00000251445, ARHGEF4-AS1, SPA17, CALY, ELSPBP1, RAB27A, AC254633.1, RORA-AS2, ENSG00000236617, SFTPA2, LARP4, ENSG00000267319, UBE2Q2P13, ZNF225, SINHCAF, SLC40A1, ENSG00000255014, LINC01354, CEBPB-AS1, ENPP1, COL27A1, DISP3,
RPL23AP82, CAMKK1, AL035404.2, AMIGO2, SESTD1, HS1BP3, TBR1, CAMSAP1, LOC124904890, MEIS2, CNBP, CCNH, AC004691.1, JOSD2, INTS15, TMEM165, ENSG00000229931, JUN, MAGIX, TES, MRGBP, ELK1, ENSG00000259983, PHC3, COIL,
SLC66A1, ENSG00000254979, TMEM221, TMEM70, SLC7A7, RNY3P2, FBXL12, NTNG2, ARK2N, HGF, DDC, ENSG00000244513, SNORD34, IGF2BP3, WNT10A, PALMD, AF129408.1, ENSG00000279368, POLG2, MAPK8IP3, ZXDA, MCAM, PCNX4-DT, ENSG00000230310, LRBA,
AP005264.1, AL606519.1, ENSG00000269145, ANKRD34C-AS1, PRMT9, ABHD12, TRIDDENT, ANKRD20A8P, RINL, SLC7A5, ENSG00000275908, TTC19, GLYCTK, ABHD11, C11orf21, ZNF121, FUS, SSBP4, ENSG00000223782, TBK1, ENSG00000215154, LINC02941, CDA, RBM23, MIR8066,
ENSG00000258376, TEX36, SEPTIN7-DT, LINC02408, MEGF6, AL513477.2, NUTM1, CTSC, CACNA2D1, RNF145, REEP2, ZNF791, AC084871.1, ENSG00000280138, DHX40, EDRF1, TNNT1, GKAP1, GPR137, TAF2, ZNFX1, FBXL4, P4HA2, ENSG00000213561, TUBA3D,
AC002470.1, SPEN-AS1, FAM184B, GNL3, ITGB8-AS1, WASL, RGL2, CFLAR-AS1, AC103591.3, SPIRE1, AC104564.3, AC093620.1, ATP13A1, HMGB3P22, FOXD3, LHX2, VSIR, GRK5, ENSG00000279704, UGT3A1, CSTF2T, DCTN2, NFE2L1, SEL1L3, ENSG00000249735,
TSPAN31, RMRP, UTS2B, HNF4G, SPC25, ENSG00000256164, ENOSF1, RIMS4, TBCC, NDUFB10P2, POLR2B, AL121790.2, AGR3, MERTK, LRP4, MEF2C, FOXO1, SUCLG2, ALDH1L2, MEGF11, MAT1A, KIN, POPDC1, AL021578.1, AL133255.1,
XRRA1, IFT70A, ENSG00000249372, ENSG00000245322, THOC1, SMAD5, ENSG00000250080, KBTBD11, LINC02615, ENOPH1, AP000781.1, ENSG00000234177, AMOTL1, ZNF17, WDR93, ANGEL2, AC097372.1, RGS5, UTP23, OR2H1, ZNF30, ENSG00000237637, GCOM1, SLC12A2, FBXO2,
CRYBB2P1, NACC1, C9orf163, MTRR, PNN, CHKA, DVL1, ENSG00000225511, PARS2, BBS5, AC092747.1, LINC00161, ADRA2C, MCRIP2, SSU72, FAIM, DDX39B-AS1, ARC, AL161757.2, HOXA9, PPP1R12C, RRAS2, AC011466.1, GPX8, RNF139-DT,
SLC20A2, BCL3, TTLL5, METTL14, IL6, RHOT1, LOC124902940, RWDD3-DT, AC006974.2, TATDN1, C12orf76, NARF-AS2, ENSG00000228323, ERBIN, UNC79, POLR2C, AL365356.4, FIZ1, RFX6, NR1H4, MIR6737, WTIP, LOC124904701, CREB3L2, KCNT1,
VTRNA1-3, AC084211.1, AC023509.3, HAS2, KANSL3, ENSG00000283366, LOC102723834, ZNF582, BAIAP2, PFKFB3, DNAAF8, LINC01090, CKAP4, ZNF503-AS1, CDC42BPB, ELK2AP, ENSG00000177418, SLC12A9-AS1, ALS2CL, AJ009632.2, LOC645967, RANBP1, C1QL1, TMCC1-DT, PDZRN4,
CLDN8, ZNF426-DT, UBR4, RAB4A-AS1, AC019131.1, ZNF428, LINC00612, ZNF611, CTXND1, ENSG00000225183, MIR7977, CAAP1, KDM4B, AC000120.1, CSTF3-DT, EPB41L4A, STARD3, CNOT10, SLC35B4, DRC10, GPNMB, GGACT, MSANTD3, CEP89, SGMS2,
ENSG00000265257, ENSG00000256632, PEF1, LINC00466, ENSG00000259709, SLC39A11, H4C5, SNORD25, ADIPOQ, ZNF81, MAT2B, ENSG00000205682, TMEM50A, TSNAXIP1, ENSG00000258665, CDKN2D, TRIM3, ADCY6, AL354892.1, ZXDB, MIR374A, MIR6089, STRAP, ENSG00000234690, AGAP1,
RNU6-563P, DNAJB4, RARA, MYEF2, ENSG00000260404, MIR6860, RFX5, CFAP68, CIT, TARBP1, ENSG00000275201, AL133346.1, BRAF, ENSG00000233255, HEIH, FIBCD1, MED18, SLC25A48, TEX14, SP7, SEPTIN7P9, ENSG00000238290, ENSG00000277511, MKRN3, CCDC77,
MIR199A1, PRR7, CSAG1, AC125613.1, FBXL20, DZANK1, NSRP1, KLHL20, AKR1A1, AC093277.1, LBH, SPMIP6, TLN2, SOWAHA, ENSG00000279609, AC078788.2, MIR153-1, ENSG00000272508, SLC35F6, ENSG00000219491, AC073046.1, NCS1, BPTF, OLMALINC, PTPN1,
PHF5A, LRIG3, NEPRO-AS1, AC103876.1, ARHGAP22, RWDD4, ESYT3, MMP17, SUGP1, MAN1C1, MAP3K2-DT, AL139807.1, HOXB5, EEIG1, AC100778.3, ENSG00000204709, ENSG00000231916, ZNF345, DKK1, PLAGL2, EPN3, PCAT19, NR1H2, RNF6, H2AC15,
R3HDM1, ENSG00000239944, H2AC12, NUP85, AC005162.2, MIR5695, PIGV, ENSG00000250862, AK1, ENSG00000263370, IL20, ENSG00000232046, GATAD2A, FLJ33534, DZIP1L, ENSG00000229582, HMGA2, AC123595.2, PLK1, METTL5, ADNP2, ENSG00000237164, ENSG00000279744, AC099509.2, RN7SL774P,
TMEM132E, TBCA, COA5, MCMDC2, FKBP9, CGRRF1, XKR5, PYGO1, PLD2, ENSG00000261420, CREBRF, PCNA, NUP35, RDH14, ZFX-AS1, CCDC142, SNORA38, TCP1, TRIM24, ZNF248, FOS, ENSG00000250264, RNF214, TPH2, ING2,
EXPH5, MISFA, MIR5194, H2AC25, LGR4, ZMAT3, TMEM250, TXNL4A, DCDC1, MISO1, CELF4, PWWP3A, MTCO2P20, MEGF9, ENSG00000233723, SYNCRIP, ENSG00000275406, ZFYVE16, ASB8, FMN1, TRIM39, AC115102.1, AP1AR, AC123912.1, AC022098.4,
AC005779.2, ENSG00000254973, ENSG00000119812, PPP1R35, AL162171.1, RETREG1, PFDN6, AHR, MRPL24, AC022079.2, AC008403.3, HTT, CFAP96, GAPVD1, CLASRP, ZNF784, TRAF3, APBB2, SHC4, ENSG00000264714, CHROMR, C6orf89, ENSG00000279015, RBMS1, LRPAP1,
CFAP263, SNORD3P1, EEF1AKMT3, ENSG00000267760, MT-ND5, ENSG00000264458, CABLES2, ENSG00000250771, RPS5, AL023803.3, ENSG00000226881, INTS12, HOXA11, HES5, ENSG00000261575, AC034102.3, UNC5B, NOS1AP, KIF5B, ENSG00000235501, AL449266.1, SOX21, C8orf58, NFKBIZ, LINC02434,
NTAQ1, PANK2, NDUFS2, MPDU1, ENSG00000283618, NAGPA, AL160286.3, AF241728.1, POLR2G, NEK2-DT, IFT122, RHOV, ENSG00000181222, TRIM59-IFT80, SGK2, PAAF1, POLR1C, SETD2, RFNG, TMBIM4, MIR148A, NFE2L2, KRCC1, SNX7, AC012676.3,
DELE1, ZBTB46, MORC2-AS1, CCDC184, LSM6, CNTN1, EIF2AK4, KCNK2, CSGALNACT1, CENPV, ITGB8, ANKHD1-EIF4EBP3, SNORA24B, AC098614.1, TMPOP2, AL499627.1, DNAAF19, LRP5, ENSG00000279929, RN7SL842P, AL355472.3, SPC24, RAP2A, TBC1D22B, ITPR2,
LHX1-DT, NARS2, CABS1, LINC03023, LYSMD2, SACK1H, LDHD, MAP1LC3B, ENSG00000265415, LINC00472, KLF2, LINC02577, AP003555.1, ASB15-AS1, IQGAP2, POC1A, AQP5, ATRNL1, AC104985.1, MTR, TIPARP, AL353708.1, SPOUT1, ENSG00000250343, ANKRD20A5P,
GNAI1, RAD9A, ADSS2, RPL35AP, TRPM2, ENSG00000268107, ENSG00000253512, PMP22, ICAM4, ADCY7, MAGED1, ENSG00000265690, P2RX6, RGS7, YAP1, RNPC3, DYNLT2, ENSG00000258082, SYK, ENSG00000273189, CRLF3, PGM1, MED14, PNKP, SPINK4,
ECI2, ANGPTL4, PBX1, MIR3913-1, ENSG00000233529, C9orf85, WASF2, MFF, AC135166.1, YIPF1, HMGN2, ENSG00000230337, DPH2, ABCA1, TMED8, CCDC7, LYPLAL1-DT, CAMK2B, TLNRD1, ENSG00000280485, MRGPRX3, MBTD1, CEP57L1, RRAGC-DT, ZNF606-AS1,
LOC124903670, HJV, LINC01149, MAP2K4P1, NSFL1C, ADGRB1, AC063976.1, CYP20A1, OPA1, RRP9, AL358472.4, PC, TIMM10B, AGBL1, NTN1, NOMO3, LGMN, ENSG00000227910, TNFRSF1B, AC133919.2, H1-9P, ENSG00000254518, MRPL52, ENSG00000233483, LINC01229,
TLE1-DT, SELENON, AC010735.2, RASSF3-AS1, POLR1F, PSTK, FAT4, EEF2KMT, NR2C2, OR2Q1P, TRAF5, RBM33, HOXB6, RHBDD1, NKX2-1, MAP3K4-AS1, AC010542.4, TSPOAP1-AS1, C15orf40, ZSCAN31, ST18-AS3, ELOA3D, BDNF, LOC105373974, AC034223.1,
NUS1, AL035427.1, H2AC1, DHRS11, PGD, AC104564.4, ZNF595, ENSG00000280129, ZNF564, ENSG00000251015, PYGM, TRIM59, GOT1, ENSG00000231154, MIR3936HG, PADI4, PPP3R1, ENSG00000279742, DERL3, LINC00689, CD8B2, ENSG00000247735, EIF3K, SIRT7, DYNLT2B,
SMC1A, DNAH12, AC006449.6, SHFL, MRM3, ZBTB11, MACF1, KDELR1, RN7SL265P, PAIP1, ENSG00000261804, ENSG00000263312, AMFR, HIF1A, SNCG, FOXD2-AS1, ADAM22, KRTAP5-14P, AC084082.1, ENSG00000259003, ENSG00000111780, LINC03014, NTM-AS2, RPA2, ACIN1,
NFKB2, TOMM40, ENOX1, GLUL, TAS2R1, DYNC1LI1, ENSG00000272710, ENSG00000261215, ENSG00000225046, ERC2, PSMA3-AS1, CCPG1, DGLUCY, PLAC8, MED10, JADE1, CCDC198, AC004839.2, MEX3B, SLCO3A1, ZNF337-AS1, NKD2, DDX60, KCNE4, ENSG00000259522,
PTPN4, SSR4, STX4, LOC105370777, UBE2G1, ENSG00000248884, ENSG00000277922, ZNF436, CAMTA1, ZNF862, ENSG00000255958, CDK20, CAPZA1, FHOD1, MROH9, TNRC6A, ENSG00000233396, ZDBF2, TARBP2, SIGIRR, ENSG00000220804, LINC02366, ANKRD18B, KCNMB2, MIS18A,
ENSG00000254427, RAD23B, FAT1, SORBS2, CCK, HINFP, YWHAQ, VEGFA, PEX6, ZNF550, FBXO9, ENSG00000224680, ESCO2, ST7-AS2, ZNF449, ICE2, ASAH1, GIRGL, SETX, KCNJ4, PROSER1, AGPS, MARCHF11, ACTR10, ENSG00000237606,
AL109610.1, DNAJB2, SPRED1, IRX4, FAM151B, CDH23, ENSG00000268266, MED17, AP001180.2, ATG12, RDUR, ENSG00000279311, AC061961.1, NSDHL, CPVL, ACTN3, FKBP14, COQ7-DT, ZNF638, MFSD1, SLC25A17, ZNF667, AKR1E2, GPM6B, HAGH,
TNFRSF1A, ENSG00000281808, LOC101929270, CYP27B1, G3BP1, TRAK1, UBE2O, UBE3A, ENSG00000247199, ENSG00000271855, ENSG00000273623, ZNF354A, ENSG00000232634, POLR3K, MEF2D, LOC93463, PEX5, GOLT1A, ENSG00000255234, BACH2, SHISA3, SLC38A5, FOXC1, DSCR8, AKR7A2,
PCMTD1, EPHB4, AP001412.1, BUD31, ST6GALNAC6, CSNK1G1, MIR4799, FBXW8, GRAP2, HEG1, HRK, ZNF92, EPHA1, THAP7-AS1, MIR4672, AC112219.2, PPP1R8, NT5C3A, AL512604.3, DRC2, RUNX2, TMEM245, ENSG00000226396, NDE1, SHROOM3,
FUCA1, FOXN2, ENSG00000279212, ZFP1, SEMA3D, ENSG00000271443, CPT1C, DNAAF9, GABARAP, ENSG00000272146, ENSG00000256982, ENSG00000258446, MIR548AQ, CYP2U1, ENSG00000229970, LINC01278, PER3, ENSG00000256825, UBE2A, CRHR1, TXNDC2, AC087752.3, AC106820.3, RNASEK, TTTY14,
AQP11, ENSG00000274259, ZNF821, RNF40, LCMT1, DLL3, SNORD3J, CEP85, AC010245.2, MBNL3, AC073263.2, PARP14, AFF4, RNF157-AS1, EGFLAM-AS4, AC027307.1, GCC2-AS1, RNA5SP452, ALOX5, MIR6726, APOM, IPO11, GPR107, ENSG00000228015, NAPSB,
KMT2C, NR3C2, AC083806.3, SNHG3, LINC03052, RPL26L1, AC022784.3, ERCC1, TTC8, TP53BP2, NCAPD2, ENSG00000255292, PHETA1, EGR1, MRPS2, DDB2, LIG4, TAPT1, TTC22, RBM34, RPAP1, ERBB3, TMSB4XP4, DHX34, GOLGA4-AS1,
ID3, MCPH1-DT, ENSG00000225774, FIRRE, NUTM2A-AS1, ANAPC4, SLC27A3, CYP51A1, PATL1-DT, AC008083.4, ZNF516-AS1, RPAP3, CTRC, TPRKB, TMEM11, ECHDC1, AL356652.1, PKMYT1, ENSG00000266933, MPP7, GPANK1, ANXA5, LOC102723413, CCDC71L, ENSG00000249210,
ST8SIA6, BRD2, IREB2, SLFN13, TBP, H3C12, KBTBD12, RBFADN, PRDM9, OR7E101P, ENSG00000235559, DNAJC6, MIR629, AL161729.1, OPRK1, ENSG00000232756, ZNF311, RNU7-65P, CEP295, TMEM127, PKM, GRPEL2, NXPH1, ENSG00000280359, AC013565.3,
PYROXD2, AP2A1, FAR1, MTND3P2, RHOQ, GIN1, STYXL1, AL157392.3, COPS3P1, ENSG00000237170, PSMD1, SLC12A5-AS1, TOR1AIP1, SAMD11, AMDHD2, AC015660.3, DEPDC1, PHF13, PTPN3, HILPDA-AS1, SEPTIN12, MT-TL2, RFC3, ANKDD1A, LOC124901582,
PRC1, PRH1, ZNRF1, CCDC97, AXL, CCL24, LINC00974, POLG, TRIM67, ENSG00000249740, ENSG00000279971, PCNX4, LINC01816, HID1, BRI3, APEX1, AGA, ENSG00000281039, AL442128.2, KCNJ5-AS1, KDF1, LINC00662, SNORA17A, ERH, MRPS5,
CCNT1, ENSG00000199975, INSR, ZFP69, MIR378A, RAPH1, NINL, INF2, HSPBAP1, WDR45B, DNAJC5, ATPAF1, ANLN, IGHM, PPP4C, C6orf132, NT5C2, MDK, ENSG00000255471, CCL2, NOTCH2P1, VCAN, ZNF836, ENSG00000226386, CEP19,
AC004528.1, SMPD2, NIN, SAP30BP, E2F4, NME9, PCM1, ENSG00000279306, ZEB2, AL133343.1, MAPK7, LRIG2, SHKBP1, SCARNA2, ENSG00000253320, LAMC2, KLHDC4, RRM2B, ENSG00000254929, SHPK, LRRC47, TMEM208, AC020891.1, AC008742.1, CCDC152,
HSF1, XKR4-AS1, ZBBX, TRIM71, ENSG00000165121, RPP30, RNY4, AC139149.1, ENSG00000261606, VMA21, MIR425, MESD, CLK4, NLRP1, ZFP28, VAMP2, CDKN2C, ENSG00000204528, ACTG1P25, PRKG1, MIR3124, EAF1, ARHGAP11A, GARNL3, CHEK2,
BDKRB1, TAF1B, ASTN2, TCP11L2, MTUS2, TTR, HACE1, LOC105274304, SLC20A1, ENSG00000219487, DEK, ENSG00000255121, H3P42, NAA20, COL18A1, TRIP13, ENSG00000269811, ENSG00000267321, FOXO1B, DENND2C, CCL28, EMSY, NEMP1, AC092675.1, AL031274.1,
SORBS3, PCOLCE2, HLCS, ENSG00000268975, ADCY5, BUB1, FAN1, AL450344.3, ENSG00000251604, ENSG00000219329, ALYREF, ZKSCAN7, UIMC1, XPOTP1, RNLS, KDM8, CLN5, PIH1D1, CRMP1, ENSG00000233352, MLXIPL, AC009053.2, FCF1, TIMM8A, ACY1,
PSRC1, NKIRAS1, ENSG00000215283, SPAG8, DRC5, FTO, ZBTB44, KIAA0319, ENSG00000275929, MSMO1, ZNF764, KL, KIF5C, ENSG00000261522, AC092807.3, RPP40, ENSG00000249363, SLC26A8, AL590714.1, LINC01124, MIR4286, ENSG00000259418, ENSG00000274823, HPSE, GRK1,
H1-10, B4GALT1, MX1, MOCOS, AF129075.2, KIF13B, PNLIPRP1, NTNG1, RNU2-23P, VASN, UBA52, HABP4, WAC, TRGC2, ARF1, MLXIP, USP48, TBX2, TRAPPC4, COX14, ENSG00000279886, BCS1L, KLHDC7A, FEZF1-AS1, RNU6-409P,
AP001062.2, ENSG00000230530, ZNF57, DIPK2A, TP53INP2, SNAI3-AS1, GRK4, RASIP1, CHFR, RPL30P9, LPXN, MED28, MARK3, ZNF543, SSBP3, ENSG00000230482, GID4, ENSG00000260101, ITFG1, MAPK12, SLC19A2, SNRNP35, EOGT, ERGIC1, AC093248.1,
SMC2, XIST, TIPE3, EIF5A2, TSC22D4, ZSWIM3, GOSR1, PPP1CC, LOC105370921, FAM13A, KMT5B, COX20, RPS6P22, FARSB, TMEM198, MAP3K12, FAM168A, TMEM170A, SRPK3, ENSG00000248337, BCORL1, MPP1, LINC01654, VWDE, TLL1,
ENSG00000246889, KLHL25, ENSG00000254829, CLEC2L, RAPGEF6, AL627171.1, CCN3, NDUFA12, ZFHX4-AS1, AC122134.1, PDE7A, ENSG00000228709, PCGF6, GNPNAT1, RHOBTB2, CCNE1, DCUN1D2, SP6, DLG1-AS1, PPFIA2-AS2, ENSG00000228065, ENSG00000239995, NEK2, ENSG00000256196, NR2F1-AS1,
LOC105371757, RFC4, ENTR1, ZNF10, VDR, TOR1A, RPN2, ENSG00000259130, ENSG00000214559, HYPK, FAM25EP, PSPH, ENSG00000279446, INTS7, CYLD, ENSG00000176912, CFAP251, LNCOG, SMARCE1, MATN2, ALOX5AP, ENSG00000259685, CRIM1-DT, MKI67, TAF13,
TUBD1, ARSI, RBM18, TMEM150A, THRA, IGF2BP2, SLC41A1, DLG3, CAMLG, AL136131.3, CNR1, CABIN1, PCNP, GMDS-DT, ACTL8, LINC02015, DNAJA4-DT, MOSPD2, IST1, CAMSAP2, RNA5SP174, TMEM79, MBLAC1, RRAS, ENSG00000280426,
RRM1, ENSG00000259712, HHIP, ARHGAP19-SLIT1, LRRD1, TMEM132A, CAPN13, ENSG00000279752, ENSG00000249209, ENSG00000265428, SP140, CAPRIN2, CDC42BPG, ECSIT, AC069307.1, ACTN4, CDK2AP1, ENSG00000257847, ENSG00000267188, MSL3, ENSG00000230533, ENSG00000255864, GLMP, UBE3B, PARN,
MIR3936, DENND4A, AC242426.2, RAD1, NCDN, MIR1302-4, ENSG00000163602, AGBL5-AS1, STAG3L3, AC136475.5, LRRC4C, ENSG00000247317, TLE1, AC074031.1, CELSR3, TMEM107, UBR3, AP2A2, ZNF25, MKNK2, RNF38, PRSS27, AL118522.1, ENSG00000277602, RNA5SP206,
KXD1, LYRM9, EVA1A, ATRAID, FZD2, UBXN10, CCDC66, Vault-3, GPLD1, ZNF3, LRRC41, CROCCP3, LOC100507053, TGOLN2, SMIM31, ZYG11B, ENSG00000271784, OR4G3P, TPI1, ENSG00000100101, ARHGEF10, BCAS2, PLAAT3, WIZ, EOMES,
ENSG00000144455, CEBPA-DT, CYTH3, TBC1D23, TMEM106C, C11orf96, INO80D, AL512625.2, MARS2, Metazoa_SRP, TENT4B, LINC02112, EFCAB11, PPT2, H2AX, EIF4A1, LRRC23, MIR4446, ADAMTS15, CHIC2, ENSG00000218586, PGM2, MGME1, ENSG00000235494, ENSG00000244560,
NUDT9, STXBP6, SARS1, BTBD8, THAP11, CYB561D2, RGS9, ENSG00000273004, CHRNA5, ARL6IP5, INSIG1, TTC9B, UTP20, YY1, RBL2, ACTA2, DHODH, B4GALNT1, GTF2IP12, CRYBB1, SPOCD1, AL353803.4, AC211433.2, CEP104, TXNDC12,
ENSG00000271278, AL355994.3, DEGS1, POU6F2, AL392046.1, AC121757.1, ENSG00000237854, EMC1, ACVR1B, ECM1, VPS26C, ENSG00000212978, ENSG00000243300, CD58, SCIN, ZNF132, BRPF3, NEK11, SELENOO, PLAT, MIR4515, MT-RNR1, TREML2, MARCHF6, AL662884.1,
AC009487.3, LINC02722, NPEPPSP1, TIGAR, DDX54, AC069280.1, RAB39B, ENSG00000224988, SNHG21, MIR8074, IMPACT, MLANA, ADAMTS1, PNRC1-DT, COL4A1, ENSG00000212541, AMTN, TSEN2, LINC02263, NRM, CHP2, ENSG00000253257, AC022916.4, GNMT, SASH1,
OBI1, DANCR, PARM1, HSPE1, ENSG00000233058, ENSG00000250522, CYP1B1-AS1, CERS4, OSR2, ENSG00000268870, AL139254.1, GATA6, NUPR1, RPL36, C1orf53, ZNF746, ENSG00000230690, YPEL3, NSMCE2, ZNF365, RPA1, SCAMP5, RPL24P5, SYT5, CCNC,
AMIGO1, IER5, SCARNA16, GLRB, FAM81B, MT-TF, CYB5R3, EFCC1, HTR3B, PDE6D, CLSTN2, ACTR5, KLK1, RNA5SP38, OSER1-DT, ENSG00000232508, CBX1, UGT8, PCNX1, CHML, SKIC8, ENSG00000259699, CYP39A1, ENSG00000260148, TDRD12,
NDUFA5, AP4M1, CAPN1-AS1, HGFAC, ENSG00000253633, PASD1, ZNF628, AC034195.1, ELMOD1, PCBP4, MFSD12, CINP, ENSG00000279119, RN7SKP140, SPTLC1P1, PHF20L1, MROH5, EIF3L, RNF144A, IPO9-AS1, TSR3, GRIK1, ZNF566-AS1, FAM171B, DBF4B,
EMP3, ASAP3, VWCE, TRGV1, ENSG00000235945, IGFLR1, ENSG00000151327, DDX3Y, TULP2, SUGT1P1, ENSG00000227110, PKD1, UQCC2, DLAT, MTFR1, OTOR, ENSG00000227773, SKA1, SURF2, MTBP, UGT2B10, NAALAD2, LRRC14, GSK3A, PHEX-AS1,
ENSG00000235141, PCDH12, ENSG00000259316, NOX4, MS4A13, CPLANE2, PLEKHA2, GTF2H4, TUBG2, LOC124900637, GADD45G, SENP3, CELSR2, BBS7, PI4KB, MRPL18, NAGS, CLTC, CREBL2, FREM1, ENSG00000256167, NDUFV1, SOCS3, ATP5MC1, LZTS3,
ENSG00000223620, CLGN, UBL4A, AP003117.1, AC113398.2, TMSB15A, FLAD1, AC087289.1, SCRN3, TUFM, ZNF833P, PDHX, HS3ST2, AFTPH, HYAL4, AC079336.1, NREP, GTF3C4, SH2D4A, RELCH, TTK, ENSG00000271938, LINC02833, NNT, KCNJ15,
AC010401.1, AFG2A, ENSG00000248517, ENSG00000276185, MIEN1, AL354984.2, CCDC93, EID2B, C11orf68, TLX1NB, PDE1B, ENSG00000235102, GPRIN2, ENSG00000279320, DPY19L2P3, UNC119B, NME6, TMEM97, POGLUT1, ELMO2, AL139288.1, RIMKLA, SEPSECS, NANP, LOC101927993
